developmental and epileptic encephalopathy 81
Saccharomyces cerevisiae S288C, Alliance of Genome Resources disease annotations

A developmental and epileptic encephalopathy characterized by onset in the first days or months of life of severe refractory seizures, little developmental progress, cerebral atrophy, impaired myelination, thin corpus callosum, and progressive leukoencephalopathy that has material basis in homozygous or compound heterozygous mutation in the DMXL2 gene on chromosome 15q21.2.

Identifier: DOID:0112217
Synonyms: DEE81; early infantile epileptic encephalopathy 81; EIEE81
Parent terms: is a early infantile epileptic encephalopathy; is a autosomal recessive disease; is a developmental and epileptic encephalopathy
Evidence codes: IEA electronic annotation

Associated genes (1):
- RAV1 (Rav1p): implicated via orthology, IEA based on DMXL2 (Hsa)
